Ehrlich_ascites_carcinoma_cell
Homo sapiens, Enrichr library Jensen TISSUES

Set type: genes or proteins expressed in a tissue or cell type
Resource: http://tissues.jensenlab.org/

Genes (9):
DGCR11, 28S, CTPS2, NAV3, WDTC1, CACYBP, SIAH1, TCEA1, XK
